# PD181768

Organism: Homo sapiens
Source: Probes & Drugs

Targets (4):
- CYP11B1 (cytochrome P450 family 11 subfamily B member 1): biochemical pActivity 6.03
- CYP11B2 (cytochrome P450 family 11 subfamily B member 2): biochemical pActivity 6.29
- CYP17A1 (cytochrome P450 family 17 subfamily A member 1): biochemical pActivity 6.41
- CYP3A4 (cytochrome P450 family 3 subfamily A member 4): biochemical pActivity 6.17
